Organism: Bos taurus
Source: Gene Ontology annotations
Aspect: biological process
Evidence codes: IEA electronic annotation

Genes annotated directly (2):
- ADAM15 (ADAM metallopeptidase domain 15): involved in, IEA
- PRF1 (perforin 1): involved in, IEA

Further genes annotated to more specific terms (1):
NKG7

GO term: immune response to tumor cell
An immune system process that functions in the response of an organism to a tumor cell.
Identifier: GO:0002418
Parent terms: is a response to tumor cell; is a immune response
Child terms with annotated genes: natural killer cell mediated immune response to tumor cell (1)
